Organism: Rattus norvegicus
Source: Rat Genome Database disease ontology annotations
Evidence codes: ISO sequence orthology

Genes annotated directly (1):
- Scn8a (sodium voltage-gated channel alpha subunit 8): ISO from OMIM; ISO from ClinVar PMID:24888894

Disease: Familial Myoclonus 2
Identifier: DOID:9003930
Synonyms: MYOCL2
Parent terms: is a Familial Myoclonus
